Organism: Drosophila melanogaster
Source: Alliance of Genome Resources curated wild-type expression

Genes expressed here (1):
- tll (tailless): (embryonic stage 11, in situ reporter) PMID:12835380

Structure: Dv1 neuroblast
Neuroblast 1 of the ventral deutocerebrum.
Identifier: FBbt:00005960
Parent terms: is a ventral deutocerebral neuroblast
